Organism: Caenorhabditis elegans
Source: WormEnrichr library GO Biological Process AutoRIF
Set type: genes linked to the term through PubMed papers that mention both

Genes (11):
alfa-1, cdc-48.1, cdc-48.2, daf-16, pgp-3, rde-1, rrf-3, sel-1, sel-11, sid-1, skr-5

Set: ER-associated misfolded protein catabolic process (GO:0071712)
